Organism: Homo sapiens
Source: miEAA, NPInter mature

microRNAs (14):
- hsa-miR-141-3p
- hsa-miR-200a-5p
- hsa-miR-376c-3p
- hsa-miR-378a-5p
- hsa-miR-378b
- hsa-miR-378c
- hsa-miR-378d
- hsa-miR-378e
- hsa-miR-378f
- hsa-miR-378h
- hsa-miR-378i
- hsa-miR-422a
- hsa-miR-532-3p
- hsa-miR-874-3p

microRNA set: AC002398.12
